Kinase: CDK7 (cyclin dependent kinase 7)
Species: Homo sapiens
Database: KEA3, PIPs library
Content: binding partners predicted by PIPs

Interacting proteins (54):
BTK ID3 SASH3 CFLAR CHAMP1 TSPYL2 CDKN3 CDC25A MLH1 MAPK13 TAL1 PRKD1 MTA1 CDC6 CCNE2 TPR ESR1 AR APC CREBBP MCM3 CDC7 CCNB2 BARD1 CASP2
CALM2 KLF13 CDK2 ESPL1 ID2 CCNC DIDO1 RBL1 ERCC3 TSC1 RBBP6 MAPK12 FZR1 CCNH POLR2A HINT1 SMC1A MTOR EZR COPE TP53 LYPD3 COIL MAPK14 POLD1
CCNA2 NPM1 CHAF1B SYK
